Gene set: DONEPEZIL
Species: Homo sapiens
Database: Harmonizome dataset DGIdb Drug Targets 2026
Description: Donepezil is a centrally acting reversible acetyl cholinesterase inhibitor. Its main therapeutic use is in the treatment of Alzheimer's disease where it is used to increase cortical acetylcholine. (Chemical Entities of Biological Interest Ontology, CHEBI_53289)
Link: https://dgidb.org/results?searchType=drug&searchTerms=DONEPEZIL
Set type: drug
Association: protein-drug associations by data aggregation and curation
Measurement: association by data aggregation

Genes (7):
ACHE, APOE, KCNE2, PRKCE, KCNE1, CHRNA7, CYP2D6
